Organism: Homo sapiens
Source: Probes & Drugs

Targets (10):
- PYCR1 (pyrroline-5-carboxylate reductase 1): cellular pActivity 3.7
- ALDH2 (aldehyde dehydrogenase 2 family member): biochemical pActivity 5.25
- MAOB (monoamine oxidase B): inhibitor; biochemical pActivity 6.73; cellular pActivity 6.92
- ADRA1A (adrenoceptor alpha 1A): biochemical pActivity 4.85
- BLM (BLM RecQ like helicase): biochemical pActivity 8.55
- LMNA (lamin A/C): biochemical pActivity 5.3
- ALDH1A1 (aldehyde dehydrogenase 1 family member A1): biochemical pActivity 4.42
- MAOA (monoamine oxidase A): inhibitor; biochemical pActivity 5.36; cellular pActivity 5.44
- TSHR (thyroid stimulating hormone receptor): biochemical pActivity 6.0
- CYP3A4 (cytochrome P450 family 3 subfamily A member 4): biochemical pActivity 6.2

Compound: PARGYLINE
